Gene set: 392 genes up-regulated by SARS-CoV-2 in ferret nasal wash from GSE147507
Species: Homo sapiens
Database: Enrichr library COVID-19 Related Gene Sets 2021
Study: GSE147507
Set type: gene sets from coronavirus studies: infection signatures, host interactors and screen hits
Resource: https://maayanlab.cloud/covid19/

Genes (371):
ILKAP, EXT1, ATP5ME, CD72, SIRT4, TREM2, NRP1, NME1, BACE2, PCDH19, GALK1, TPRN, NAT9, MYH11, NPAS1, BCS1L, RPLP2, CRLF2, KCNK7, TSEN34, MED20, ADAP2, GPR31, RGS10, RFC2,
RIN2, GZMH, FASTKD4, NGDN, CPT1A, NUP85, DERL2, GLT8D2, ST6GALNAC4, CLEC10A, ANGPTL6, LNX2, PTGES, MERTK, TVP23A, HSPBP1, FMNL3, ALDH1A2, SIGLEC1, TIFAB, TIMP1, P2RX7, TUFM, GLRX5, LONP1,
XPNPEP1, ATP8B2, HK2, INTS1, LAG3, PLOD3, DDX39A, SMC5, GRAP2, MRPL55, MROH1, ASPSCR1, TTYH3, PUM3, AHNAK, EIF2B1, ARL6IP4, IER5L, MRPS6, SPHK1, PDLIM4, NUCKS1, GADD45GIP1, SLC4A2, CXCL10,
ZNF516, DRAM2, PCNT, PITPNM2, SLC66A1, RIPOR3, NAA15, SAMHD1, TNIP3, CCL8, OLFM1, MFSD12, MRPS25, ENO3, CD3E, FNIP2, GBP6, APBB1, PPT1, MPST, PTPN7, TCF4, UAP1L1, GZMB, C1QBP,
CYBB, VDR, CCT5, TRIM46, SDF2L1, OASL, IL18BP, ATP5F1D, NOC2L, PMPCA, LIMCH1, NFATC1, UBXN11, SRC, ANKRD22, ATP13A2, FLNB, EIF5B, P4HA2, PHYKPL, C1QB, MLLT6, SH3PXD2B, IRF8, VAT1,
NUP88, HYOU1, RPN1, PIEZO1, SEH1L, BTBD6, BPI, EPB41L3, ARHGAP17, SERPING1, SLAMF9, TXNDC5, DPM3, SH3TC1, SLAMF8, MAP4K1, UQCRQ, SORBS3, BATF3, LGALS1, PLTP, LRCH1, MAP1S, SLC12A4, MED16,
AP2S1, IFNG, DNAJC1, CHGA, CABLES2, CHKA, RGL1, PFKL, PDE8A, FOSL1, SLC7A10, CCL5, BNIP3, NR1H3, LRPAP1, RAD23A, PACS2, SERPINE1, STIP1, DNASE1L1, TKT, PES1, CD2, LRP5, CCDC85B,
FBXL15, SLC25A48, KRTCAP2, SIVA1, MSR1, PLBD2, PARM1, TECR, PLA2G5, CD81, FSTL3, MYO1E, WDR77, PHC2, HPCAL1, NLRP1, MX1, TMPRSS9, FBXO6, DPP7, VAMP5, EPB41L2, IDUA, JAK3, CLUH,
APBA3, PSMD1, FAM133B, TSR1, TRPM5, MAD2L2, TTLL12, CUTA, GATA3, SOCS1, WRAP53, MSTO1, WDFY4, CHD3, SHARPIN, GUSB, PIK3IP1, NKG7, MAP1A, ACHE, ABI3BP, LSM14B, NHP2, ISG20, DOCK4,
GLMP, RAD9A, MYBBP1A, SERHL2, CRELD2, CCL2, TSSC4, IRF2BPL, SHMT1, CCR7, ECE1, DDX27, MMP14, NDUFS7, CGAS, ZFHX3, AOAH, RBM19, GALNS, GNL1, LGMN, CTSZ, CCDC137, SSRP1, MATK,
SNX8, EMP3, USP35, FKBP4, HDAC1, DNAH17, METTL23, HDGFL2, FCGRT, BATF, AEBP1, SH2D2A, ESF1, HSPH1, CD79A, PSEN2, SLC38A12, PLXND1, MESD, ZCWPW1, RDH5, CHST2, DHX30, EMILIN2, DOT1L,
CAMK2B, EZH2, IL4I1, CARD9, NOP53, CD163, PRF1, MIF, SPNS1, SLC30A4, GPNMB, TMEM79, WDR7, NAV1, TRIO, ITSN1, GZMA, CD5, ATAD3A, RASA3, H2AC25, BATF2, PSMB10, AP5Z1, NRP2,
KCNN4, QPRT, IL2RB, MRPS34, DDX56, PDCD11, EIF3B, DOCK7, LRP1, AVIL, PDIA4, MPND, CCR5, LY86, SYN1, PALM3, TULP2, MAFB, RRBP1, PITRM1, TUBB6, VPS18, ANXA5, MPEG1, SND1,
TSC22D2, TAF3, PLXNA1, TXN2, CD86, SCARB2, REV3L, TBCD, TNFSF10, FAM20C, PEPD, FAN1, INF2, PTPRCAP, LRP3, CD247, TEP1, AFG3L2, TNS3, HSF1, ARSI, COLGALT1, TOX, CCDC50, CTBP1,
CIZ1, TBC1D17, INHBA, NOP56, C1QC, REXO5, TRMT112, LMNA, BRSK1, PLD3, SLC39A14, RTF1, GGCX, NAXE, TMEM214, METRNL, STRIP2, SMARCA4, CTSW, WDR18, ZAP70
